Organism: Homo sapiens
Source: Probes & Drugs

Targets (4):
- EGFR (epidermal growth factor receptor): covalent; biochemical pActivity 8.15; cellular pActivity 8.23
- ERBB2 (erb-b2 receptor tyrosine kinase 2): covalent; biochemical pActivity 8.4; cellular pActivity 8.4
- ERBB4 (erb-b2 receptor tyrosine kinase 4): covalent; biochemical pActivity 9.0; cellular pActivity 9.0
- JAK3 (Janus kinase 3): cellular pActivity 5.15

Compound: PD137272
